Set: gliomas
Species: Homo sapiens
Database: Harmonizome dataset GeneRIF Biological Term Annotations
Set type: biological term
Association: gene-biological term associations from literature-supported statements describing functions of genes
Measurement: association by literature curation

Genes (410):
LGALS3 TP53 HDAC1 ROS1 CD44 IGF1 HLA-DRB1 WRN AR EFNA1 PER2 RAB27A CYP1B1 HDAC2 HJURP HMG20B CADM1 ITGAV GOLPH3 CDKN1B CRYAB LCN2 GSK3B MIR106B MYC
XBP1 TGFB2 NDUFA13 PRAF2 PTEN RICTOR CCK GPRASP1 PDCD4 ANGPTL4 PCDHGA11 CIC CDH1 MMP3 CHI3L1 S100A13 TET1 FUBP1 AURKA GPNMB SH3GL1 HEXB TWIST1 GDF15 MIR375
LETMD1 CDKN2A SMAD1 EPHA2 PER1 BNIP3L TET2 SP1 SPP1 PDGFB MIR21 ALK YY1 MIR31 TK1 VCAN SAPCD2 LNX1 MIR452 CNTFR EMP3 KPNA2 PEBP1 PTK2 ECT2
POU5F1 ADAM22 PLXNB2 APLN SPDYA ALOX15 ENTPD1 NDRG4 PTGS1 VEGFA MAPK3 NFKB1 H3-3A KLF8 ADAM3A DLL4 CCL7 TNFRSF11A ADAM17 SLC3A2 HNRNPA1 XRCC3 SLC7A5 PAX6 HIF1A
WASL CDH11 MIR200B MIR218-1 PIN1 BDNF BECN1 SETD2 GPR26 IL16 MIR383 NRG1 IDH2 HDGF PROM1 HMGN5 MGMT DKK1 HGF THY1 WNT2 CCND1 KDM1A NHERF1 RB1
ABCC3 CCL3 ERBB2 GOPC FABP3 PPME1 TOP2A CXCR4 NF1 RASL10A MIR20A HMOX1 ACVR1 MIR137 HK2 SOX10 RELA CD24 PLAUR ALCAM MCTS1 HLA-DQB1 CRKL MIR182 ALOX12
SUZ12 XRCC4 GFAP SCG5 DNAJA3 TNFSF10 MIR483 KCNN4 ESM1 TERT IL24 THBS1 PKM TRAF1 MIR222 WT1 H3-4 CSF2 NOTCH1 HNRNPH1 TAX1BP3 CLCN3 KIT SLIT3 PDGFA
TRIM11 OSM OLIG2 RBL2 RECQL LRRC4 NANOG SPRY2 AKT2 SH3GL3 HOXA9 MTHFR HLA-C NUMBL ATM APLNR CTNNB1 TIMP3 RTN4 IKBKB ERCC2 WWTR1 POLK PTGES PDLIM4
PPM1D BMPR1B LIN28A CCR6 NCOR2 CX3CR1 H3C2 FAT1 GRIA1 MDK FRAT1 RAB38 NEO1 SLIT2 LGALS1 GSTT1 MSI1 NEWENTRY ERCC1 AQP1 MARK4 ATRX EGFR REV3L AKT1
WWOX GEMIN2 PROX1 HNRNPA2B1 CTNNBIP1 ATG5 NGF GSTP1 F2 MDM4 CDH2 CDC25A ZAR1 CTLA4 GRIA2 MMP14 PIWIL1 BMP4 TRIM3 MIR203A SNAI2 SLC5A8 MIR410 MBD4 ERCC5
FOCAD BRAF ALOX5 HMGA1 ASPM SERPINE1 MIR183 EHD3 LAMC2 HEXA ABCG2 ING4 SOCS3 TIMD4 AQP4 KEAP1 GADD45G CLIC1 JAK2 CNR2 PTPRD GUCY1A1 BSG DMBT1 MST1R
PTGES2 TRIM24 NKIRAS1 KIAA1549 TGFB1 FAS MIR196B EGF IDH1 NOTCH2 XRCC1 EMC10 FOSL1 SEPTIN7 DVL2 MIF MIR27B ING1 SRC RAC2 PLD2 RASSF10 CCN2 NGFR MAGED1
MAPT TRAF2 RBP1 GSTM1 RFX1 SOX2 MIR30A MIR221 TERF1 RDX EDNRB CCN1 MIIP NCOR1 CHAF1B GPC1 CD74 WNT1 SEMA3G SLC22A17 ABCB1 PDCD5 KLF6 EZH2 CD40
IDH3B ADAM8 IGF1R IL10 NT5E SIRT2 PRKAA2 AJAP1 PVR HOXD9 CRABP2 GFI1 HLA-B PTGER2 FBXW7 INA MIR196A1 SLC16A4 NRP2 ANGPT2 ERCC6 CASP3 TACSTD2 KIF14 SP3
TNFRSF10B PTGS2 SOX6 SOX9 NCOA3 CNR1 APEX1 DLK1 LGI1 SLC38A3 LMX1A PTP4A3 MIR372 DPP4 ESR1 COL18A1 MAPK14 CCL20 MYBL1 WNT5A NEDD4L RBPJ EFEMP1 HMGA2 AHR
STAT3 CHEK2 BMP2 BIRC5 PCSK6 BMI1 SPON1 TKTL1 SLC7A11 MMP2 NR2E1 PRKD2 REG4 EBAG9 HLA-DRB3 MET BCL2 PDGFRA NES TPM3 NDRG2 FGF2 MKI67 CD274 AURKB
MYB PTGES3 MDM2 LIG4 TNC MMP9 L1CAM CDK1 MIR335 HDAC3
